Cell type: Ventral Inhibitory Neuron 2, spinal cord
Species: Homo sapiens
Database: Human Reference Atlas ASCT+B tables
Located in: lumbar spinal cord ventral horn
Organ: spinal cord
References: https://doi.org/10.1016/j.neuron.2023.01.007

Gene markers (3):
- GATA3 (GATA binding protein 3)
- FOXP2 (forkhead box P2)
- ZFHX3 (zinc finger homeobox 3)
